Organism: Homo sapiens
Source: Alliance of Genome Resources disease annotations
Evidence codes: IAGP association of genotype and phenotype

Associated genes (1):
- CFAP20 (cilia and flagella associated protein 20): implicated, IAGP

Disease: retinitis pigmentosa 107
A retinitis pigmentosa that is charaterized by onset of RP ranging from the second decade to the sixth decade of life, with affected individuals experiencing night blindness, constriction of peripheral vision, and reduced visual acuity and that has material basis in homozygous or compound heterozygous mutation in the CFAP20 gene on chromosome 16q21.
Identifier: DOID:0051098
Parent terms: is a autosomal recessive disease; is a retinitis pigmentosa
